Organism: Homo sapiens
Source: Harmonizome dataset HMDB Metabolites of Enzymes
Set type: metabolite
Association: protein-metabolite associations by manual literature curation
Measurement: association by literature curation

Genes (80):
- ACAP1 (ArfGAP with coiled-coil, ankyrin repeat and PH domains 1)
- ASAP1 (ArfGAP with SH3 domain, ankyrin repeat and PH domain 1)
- ATP10A (ATPase phospholipid transporting 10A (putative))
- ATP10B (ATPase phospholipid transporting 10B (putative))
- ATP10D (ATPase phospholipid transporting 10D (putative))
- ATP11A (ATPase phospholipid transporting 11A)
- ATP11B (ATPase phospholipid transporting 11B (putative))
- ATP11C (ATPase phospholipid transporting 11C (ATP11C blood group))
- ATP8A1 (ATPase phospholipid transporting 8A1)
- ATP8A2 (ATPase phospholipid transporting 8A2)
- ATP8B1 (ATPase phospholipid transporting 8B1)
- ATP8B2 (ATPase phospholipid transporting 8B2)
- ATP8B3 (ATPase phospholipid transporting 8B3)
- ATP8B4 (ATPase phospholipid transporting 8B4 (putative))
- ATP9A (ATPase phospholipid transporting 9A)
- CAVIN2 (caveolae associated protein 2)
- INPP5D (inositol polyphosphate-5-phosphatase D)
- INPPL1 (inositol polyphosphate phosphatase like 1)
- PIGA (phosphatidylinositol glycan anchor biosynthesis class A)
- PIGB (phosphatidylinositol glycan anchor biosynthesis class B)
- PIGC (phosphatidylinositol glycan anchor biosynthesis class C)
- PIGF (phosphatidylinositol glycan anchor biosynthesis class F)
- PIGG (phosphatidylinositol glycan anchor biosynthesis class G (EMM blood group))
- PIGH (phosphatidylinositol glycan anchor biosynthesis class H)
- PIGL (phosphatidylinositol glycan anchor biosynthesis class L)
- PIGM (phosphatidylinositol glycan anchor biosynthesis class M)
- PIGN (phosphatidylinositol glycan anchor biosynthesis class N)
- PIGO (phosphatidylinositol glycan anchor biosynthesis class O)
- PIGQ (phosphatidylinositol glycan anchor biosynthesis class Q)
- PIGS (phosphatidylinositol glycan anchor biosynthesis class S)
- PIGT (phosphatidylinositol glycan anchor biosynthesis class T)
- PIGU (phosphatidylinositol glycan anchor biosynthesis class U)
- PIGV (phosphatidylinositol glycan anchor biosynthesis class V)
- PIGW (phosphatidylinositol glycan anchor biosynthesis class W)
- PIGX (phosphatidylinositol glycan anchor biosynthesis class X)
- PIGY (phosphatidylinositol glycan anchor biosynthesis class Y)
- PIGZ (phosphatidylinositol glycan anchor biosynthesis class Z (Gwada blood group))
- PIK3C3 (phosphatidylinositol 3-kinase catalytic subunit type 3)
- PIK3CA (phosphatidylinositol-4,5-bisphosphate 3-kinase catalytic subunit alpha)
- PIK3CB (phosphatidylinositol-4,5-bisphosphate 3-kinase catalytic subunit beta)
- PIK3CD (phosphatidylinositol-4,5-bisphosphate 3-kinase catalytic subunit delta)
- PIK3CG (phosphatidylinositol-4,5-bisphosphate 3-kinase catalytic subunit gamma)
- PIP4P1 (phosphatidylinositol-4,5-bisphosphate 4-phosphatase 1)
- PIP4P2 (phosphatidylinositol-4,5-bisphosphate 4-phosphatase 2)
- PISD (phosphatidylserine decarboxylase)
- PITPNA (phosphatidylinositol transfer protein alpha)
- PITPNB (phosphatidylinositol transfer protein beta)
- PITPNC1 (phosphatidylinositol transfer protein cytoplasmic 1)
- PITPNM1 (phosphatidylinositol transfer protein membrane associated 1)
- PITPNM2 (phosphatidylinositol transfer protein membrane associated 2)
- PITPNM3 (PITPNM family member 3)
- PLA1A (phospholipase A1 member A)
- PLCB1 (phospholipase C beta 1)
- PLCB2 (phospholipase C beta 2)
- PLCB3 (phospholipase C beta 3)
- PLCB4 (phospholipase C beta 4)
- PLCD1 (phospholipase C delta 1)
- PLCD3 (phospholipase C delta 3)
- PLCD4 (phospholipase C delta 4)
- PLCE1 (phospholipase C epsilon 1)
- PLCG1 (phospholipase C gamma 1)
- PLCG2 (phospholipase C gamma 2)
- PLCH1 (phospholipase C eta 1)
- PLCH2 (phospholipase C eta 2)
- PLCXD1 (phosphatidylinositol specific phospholipase C X domain containing 1)
- PLCXD2 (phosphatidylinositol specific phospholipase C X domain containing 2)
- PLCXD3 (phosphatidylinositol specific phospholipase C X domain containing 3)
- PLCZ1 (phospholipase C zeta 1)
- PLEKHA8 (pleckstrin homology domain containing A8)
- PLSCR1 (phospholipid scramblase 1)
- PLSCR2 (phospholipid scramblase 2)
- PLSCR3 (phospholipid scramblase 3)
- PLSCR4 (phospholipid scramblase 4)
- PLSCR5 (phospholipid scramblase family member 5)
- PLTP (phospholipid transfer protein)
- PREX1 (phosphatidylinositol-3,4,5-trisphosphate dependent Rac exchange factor 1)
- PTDSS1 (phosphatidylserine synthase 1)
- PTDSS2 (phosphatidylserine synthase 2)
- PTEN (phosphatase and tensin homolog)
- TPTE2 (transmembrane phosphoinositide 3-phosphatase and tensin homolog 2)

Gene list: PIP2(18:0/18:1(9Z))
Link: http://www.hmdb.ca/metabolites/HMDB10063
